Organism: Homo sapiens
Source: Enrichr library Jensen DISEASES
Set type: genes associated with a disease
Resource: http://diseases.jensenlab.org/

Genes (12):
ZNF354A, TNFRSF8, GDF3, NRM, TDRG1, HSA-MIR-371A-3P, NANOS3, ALPG, DPPA3, SPATA12, TSKS, SLC43A1

Gene list: Seminoma
